Gene list: PIP3(18:1(9Z)/18:1(11Z))
Species: Homo sapiens
Database: Harmonizome dataset HMDB Metabolites of Enzymes
Link: http://www.hmdb.ca/metabolites/HMDB10158
Set type: metabolite
Association: protein-metabolite associations by manual literature curation
Measurement: association by literature curation

Genes (81):
ATP8A2, INPP5D, PLCB4, PIGN, ATP10B, ATP8B1, PREX1, PIGW, ATP11B, CAVIN2, PIGS, PIGO, ATP10A, PIGA, ATP11C, PIGH, PLEKHA8, PLCD1, PIP4P1, PLTP, INPPL1, PIGC, PLCD3, PIGM, PLCE1,
PITPNM3, PITPNC1, PLCXD2, PITPNM2, ATP8B4, PLSCR2, ATP8B3, ATP10D, PITPNM1, PITPNA, PITPNB, PISD, PLSCR4, PLCH1, PIP4P2, ACAP1, PTEN, PTDSS2, PLSCR3, PLCXD3, PLCG2, PIGT, PIK3CA, CNGA4, ATP9A,
PIGQ, PIK3C3, PIGV, PIK3CD, ATP11A, PLCD4, PLA1A, PLCG1, PLCB1, PIGG, TPTE2, PIK3CG, PIGL, ATP8A1, PIGU, PLCZ1, PIGX, PIGB, ATP8B2, PLCH2, PIK3CB, PLCB3, PIGY, PLSCR5, PLCB2,
PIGZ, PTDSS1, PLCXD1, PIGF, PLSCR1, ASAP1
